Arteriovenous fistulas of celiac and mesenteric vessels
Homo sapiens, Human Phenotype Ontology gene annotations

Identifier: HP:0002642
Synonyms: Arteriovenous fistulas of coeliac and mesenteric vessels
Parent terms: is a Abnormal venous morphology; is a Arteriovenous fistula

Genes with this phenotype in their diseases (1):
- ENG (endoglin): telangiectasia, hereditary hemorrhagic, type 1 (OMIM:187300)
